GO term: negative regulation of T-helper 1 cell activation
Species: Mus musculus
Database: Gene Ontology annotations
Description: Any process that stops, prevents or reduces the frequency, rate or extent of T-helper 1 cell activation.
Identifier: GO:2000518
Synonyms: negative regulation of Th1 cell activation
Parent terms: is a negative regulation of CD4-positive, alpha-beta T cell activation; is a regulation of T-helper 1 cell activation
Regulates: negatively regulates T-helper 1 cell activation
Aspect: biological process
Evidence codes: ISS sequence or structural similarity

Genes annotated directly (1):
- Xcl1 (chemokine (C motif) ligand 1): involved in, ISS
